microRNA set: positive regulation of glial cell migration (GO:1903977)
Species: Homo sapiens
Database: miEAA, GO Annotations indirect mature

microRNAs (126):
- hsa-miR-16-5p
- hsa-miR-876-3p
- hsa-miR-203b-3p
- hsa-miR-340-5p
- hsa-miR-3934-5p
- hsa-miR-7106-5p
- hsa-miR-6893-5p
- hsa-miR-31-3p
- hsa-miR-17-3p
- hsa-miR-6720-5p
- hsa-miR-32-5p
- hsa-miR-3158-5p
- hsa-miR-6779-5p
- hsa-miR-3689a-3p
- hsa-miR-6736-5p
- hsa-miR-5692b
- hsa-miR-23b-3p
- hsa-miR-4793-3p
- hsa-miR-6849-3p
- hsa-miR-1205
- hsa-miR-1255a
- hsa-miR-1253
- hsa-miR-30c-1-3p
- hsa-miR-6742-3p
- hsa-miR-15b-5p
- hsa-miR-3929
- hsa-miR-6867-5p
- hsa-miR-5186
- hsa-miR-143-5p
- hsa-miR-761
- hsa-miR-98-5p
- hsa-miR-4433a-3p
- hsa-miR-6785-5p
- hsa-miR-3689b-3p
- hsa-miR-766-3p
- hsa-miR-15a-5p
- hsa-miR-30c-2-3p
- hsa-miR-424-5p
- hsa-miR-3612
- hsa-miR-125a-3p
- hsa-miR-7160-5p
- hsa-miR-4252
- hsa-miR-6788-5p
- hsa-miR-214-3p
- hsa-miR-873-5p
- hsa-miR-485-5p
- hsa-miR-5692c
- hsa-miR-107
- hsa-miR-6744-5p
- hsa-miR-922
- hsa-miR-6512-3p
- hsa-miR-200c-3p
- hsa-miR-4695-5p
- hsa-miR-665
- hsa-miR-4478
- hsa-miR-5002-3p
- hsa-miR-4649-3p
- hsa-miR-6883-5p
- hsa-miR-890
- hsa-miR-330-3p
- hsa-miR-1827
- hsa-miR-1184
- hsa-miR-4534
- hsa-miR-497-5p
- hsa-miR-149-3p
- hsa-miR-3667-5p
- hsa-miR-425-5p
- hsa-miR-3159
- hsa-miR-508-5p
- hsa-miR-335-5p
- hsa-miR-6165
- hsa-miR-3065-5p
- hsa-miR-510-5p
- hsa-miR-4290
- hsa-miR-6780a-5p
- hsa-miR-541-5p
- hsa-miR-1262
- hsa-miR-1245b-3p
- hsa-miR-195-5p
- hsa-miR-29a-3p
- hsa-miR-3619-5p
- hsa-miR-429
- hsa-miR-455-5p
- hsa-miR-6770-5p
- hsa-miR-6838-5p
- hsa-miR-126-3p
- hsa-miR-650
- hsa-miR-4722-5p
- hsa-miR-103a-3p
- hsa-miR-1273h-5p
- hsa-miR-7-5p
- hsa-miR-4680-5p
- hsa-miR-193b-5p
- hsa-miR-5690
- hsa-miR-3908
- hsa-miR-30b-3p
- hsa-miR-622
- hsa-miR-4728-5p
- hsa-miR-3529-3p
- hsa-miR-6799-5p
- hsa-let-7b-5p
- hsa-miR-3692-3p
- hsa-miR-764
- hsa-let-7c-3p
- hsa-miR-203a-5p
- hsa-miR-3664-3p
- hsa-miR-1252-5p
- hsa-miR-3689c
- hsa-miR-1255b-5p
- hsa-miR-7158-3p
- hsa-miR-371b-3p
- hsa-miR-6884-5p
- hsa-miR-320a-3p
- hsa-miR-8082
- hsa-miR-218-1-3p
- hsa-miR-661
- hsa-miR-4768-3p
- hsa-miR-940
- hsa-miR-6808-5p
- hsa-miR-887-5p
- hsa-miR-4701-3p
- hsa-miR-3944-5p
- hsa-miR-200b-3p
- hsa-miR-3134
- hsa-miR-944
- hsa-miR-7112-5p
